# RAG1 (recombination activating 1)

Organism: Homo sapiens
Source: ChEA3 tissue library, skin
Content: genes co-expressed with the factor in samples of this tissue

Co-expressed genes (300):
RAD51AP2 ZNF840P DNAJC10 FZD6 SEC63P2 GALNT3 ANKRD20A10P JAG1 CNOT6 DDX4 ITGA6 RP11-241F15.3 SLC10A5P1 RP11-113K21.3 TOPAZ1 SRRM1P2 ASAP2 CDC50B RP11-287F9.1 CBLN4 RP11-478B9.2 ANKRD18EP VN1R110P PACRGL LRTM3
CYLC1 RP11-338N12.1 STK24 ERMP1 GSK3B RPL12P22 C18orf63 RP4-566D2.1 CTB-95D12.1 RP11-225N10.3 SGO1P1 ADGRG4 TRIM53BP CLDN12 CCDC178 TDRD15 OR6C71P SMIM21 RP11-769N22.2 AC019178.3 SPZ1 YIPF7 MTND5P31 LRRC53 AGGF1P10
RP3-399J4.4 MTND6P17 RP11-1217F2.22 RP3-474G15.1 SLC35G3 GABRR3 XKR3 BCL7A PTP4A1 HTN3 GABRG1 TLK1P1 OR6C76 RLN1 PAICSP7 MTND6P16 CYLC2 OR2AL1P LNX2 ZPBP TMOD3 RP11-310H4.6 MBOAT2 RP11-231I13.2 HMGB3P5
MTND6P5 OR4A18P MTCO3P4 GTF3AP6 RP11-1217F2.17 RP11-10F11.3 GRAMD4P3 OR4G3P OTC GTF2IP2 CCDC34P1 IZUMO3 UQCRBP3 MTND5P17 TBC1D32 OR4A14P SLC7A13 MGAT4D MTND2P33 SMIM13 SLC25A30 RAB10 UGT2B27P MTND5P24 GPD2
NLRP3P1 FMR1NB CD2AP OR52E7P RP11-84O12.3 TRIM49D1 MTPN RP11-674I16.2 MTND5P33 NF1P1 MTCO3P10 MTND6P13 RP11-715F3.1 VN1R90P MTND2P25 RPF2P2 OR4G1P BMI1P1 RAD23B MTND4P31 CIR1P3 AC113618.2 XK MTCO3P39 STT3B
TAB3 CMB9-14B22.1 TRIM60P17 PAK1 RALYL OR5H8 MTND6P19 YWHAG PPP1R14C SGPP1 CLCA3P ADSS2 LRRC72 RP11-738O11.9 OOSP1 SCD5 RP3-521E19.3 MTCO3P45 AC013470.6 AGGF1P5 USP12 GYS2 AL672296.1 OTOR RP11-68D16.2
FCRL4 AL022344.2 RP11-22C8.1 TBC1D8B AGGF1P9 MTND6P9 RP11-430C1.2 ABO RP5-837O21.2 DLG1 MTND2P5 ZSCAN30 BX682235.1 RP11-618I10.1 LINC03043 RP1-60G11.1 MAGEB4 SLMAP RAB6A ISCA1P2 RP11-108N13.1 TSPAN13 RP11-1267H10.4 HTR1F CMAS
TPD52 AC008565.1 HORMAD2 KRT222 MTCO2P18 OR5H2 PNPT1P2 F13B WFDC11 SLC25A31 RP11-399D15.1 NF1P2 C1orf185 PHOX2B ATP5F1AP10 OR5BN1P NEDD4 CMTM6 TMEM212 BCAS2P3 OR4K1 LIPJ CTD-2335L22.6 ELL2P2 PAX9
CENPUP1 RP1-107N3.1 RP11-1030E3.2 TMED2 RASSF6 DEFB105A MTND5P7 LAMC2 TRIM22 VN1R92P HNRNPH3P1 CSMD3 MBL2 SLC17A1 KCNU1 MTND2P18 NOP56P2 FMO11P RP11-304C16.3 CTC-311G1.1 DSG2 RP11-326L17.1 MTND5P35 UBP1 PLS1
TERF1P3 RP11-497J7.4 LPCAT2 KCNE4 PHEX AC009091.1 RP11-61D1.3 MEI4 RP11-325P15.2 RP1-232L22__A.1 RP11-639F1.2 GARIN3P1 RP11-395A23.1 RP6-22P16.1 IL1RAP TEX47 RP11-950K24.2 MTND5P16 RPS4XP5 SLC17A6 KIF21A SRPK1 FAR1 RP11-963H1.1 RP11-279E1.1
POTEM PIP4K2C RP11-560L11.1 ASTN2 RP11-526A4.1 ANKRD36BP2 MTND6P11 XXYAC-YM21GA2.1 SRRM1P3 NET1 ADAM2 AFM MTND6P12 AC012497.2 RP11-342F21.1 RP11-234B24.5 KATNBL1P1 PTPN12 RAB14 TRIM49B RASSF9 CRKL RP11-213G2.5 CXorf66 RPL6P8
ZNF664 PI4K2B RP11-23F23.3 AC016561.1 SGO1P2 RP11-375N15.1 CHRFAM7A PRKAB2 EMB RP11-474C8.5 WDR87 SULT1B1 MTND5P9 HTN1 TERF1P2 FAM199X PAQR9 ACBD3 MTND6P25 B3GNT5 TMEM182 SLC16A2 OR12D3 YTHDF1 VN1R31P
